Organism: Xenopus tropicalis
Source: Alliance of Genome Resources disease annotations
Evidence codes: IEA electronic annotation

Associated genes (1):
- agpat2 (1-acylglycerol-3-phosphate O-acyltransferase 2): implicated via orthology, IEA based on AGPAT2 (Hsa), Agpat2 (Mmu)

Disease: congenital generalized lipodystrophy type 1
A congenital generalized lipodystrophy that has material basis in an autosomal recessive mutation of AGPAT2 on chromosome 9q34.3.
Identifier: DOID:0111135
Synonyms: AGPAT2-related Brunzell syndrome; Berardinelli Seip congenital lipodystrophy type 1; BSCL1; CGL1
Parent terms: is a congenital generalized lipodystrophy
